microRNA set: Striated Muscle Contraction Pathway
Species: Homo sapiens
Database: miEAA, miRPathDB WikiPathways mature

microRNAs (7):
- hsa-miR-6834-5p
- hsa-miR-1-3p
- hsa-miR-4684-3p
- hsa-miR-133a-3p
- hsa-miR-3174
- hsa-miR-1295b-5p
- hsa-miR-605-5p
